microRNA set: Hepatoblastoma
Species: Homo sapiens
Database: miEAA, HMDD precursor

microRNAs (37):
hsa-mir-214, hsa-mir-146a, hsa-mir-449b, hsa-mir-492, hsa-mir-148a, hsa-mir-122, hsa-mir-184, hsa-mir-145, hsa-mir-140, hsa-mir-18a, hsa-mir-302d, hsa-mir-885, hsa-mir-199b, hsa-mir-222, hsa-mir-424, hsa-mir-21, hsa-let-7i, hsa-mir-569, hsa-mir-224, hsa-mir-205, hsa-mir-221, hsa-mir-143, hsa-mir-150, hsa-mir-125a, hsa-mir-210,
hsa-mir-34c, hsa-mir-328, hsa-mir-95, hsa-mir-223, hsa-mir-96, hsa-mir-34a, hsa-mir-191, hsa-mir-106b, hsa-mir-34b, hsa-mir-17, hsa-mir-195, hsa-mir-624
